GO term: primary dendrite
Species: Mus musculus
Database: Gene Ontology annotations
Description: A dendrite emerging from the cell body (the soma) of a neuron.
Identifier: GO:0150001
Parent terms: is a dendrite
Aspect: cellular component
Evidence codes: ISO sequence orthology

Genes annotated directly: located in, ISO (4):
Map1a, Map2, Cacna1d, Ccr2
